# ETV2 (ETS variant transcription factor 2)

Organism: Homo sapiens
Source: TransmiR v3, ChIP-seq

Level 1: binding at a predicted promoter (5):
hsa-mir-3648-2, hsa-mir-1302-10, hsa-mir-6859-2, hsa-mir-10396a, hsa-mir-6797

Level 2: binding at a promoter supported by high-throughput data (2):
- hsa-mir-6859-3
- hsa-mir-6869
